Organism: Rattus norvegicus
Source: Alliance of Genome Resources disease annotations
Evidence codes: IEA electronic annotation

Associated genes (5):
- Cd163 (CD163 molecule): marker via orthology, IEA based on CD163 (Hsa)
- Elp1 (elongator acetyltransferase complex subunit 1): implicated via orthology, IEA based on Elp1 (Mmu)
- Il18 (interleukin 18): marker via orthology, IEA based on IL18 (Hsa)
- Rab27a (RAB27A, member RAS oncogene family): implicated via orthology, IEA based on Rab27a (Mmu)
- Rc3h1 (ring finger and CCCH-type domains 1): implicated via orthology, IEA based on RC3H1 (Hsa)

Further genes annotated to more specific terms (8):
Mlph, Myo5a, Myo5b, Myo5c, Prf1, Stx11, Stxbp2, Unc13d

Disease: hemophagocytic lymphohistiocytosis
A lymphatic system disease that is characterized by an expansion of the monocyte-macrophage population and intense hemophagocytosis. It can occur de novo, but more often occurs in the setting of another disorder, usually an infection or a malignancy. A clinical picture of fever, hepatosplenomegaly, lymphadenopathy and peripheral pancytopenia. The morphologic hallmark of this syndrome is the phagocytosis of hematopoietic elements by morphologically normal macrophages.
Identifier: DOID:0050120
Synonyms: haemophagocytic syndrome; hemophagocytic lymphohistiocytoses; hemophagocytic syndrome; hemophagocytic syndromes; HPLH; HPS
Parent terms: is a non-Langerhans-cell histiocytosis
Child terms with annotated genes: Griscelli syndrome (5); Familial Hemophagocytic Lymphohistiocytoses (4)
